Organism: Gallus gallus
Source: miRDB v6.0
Method: targets predicted by MirTarget, scored from 50 to 100; a score above 80 is most likely real

Predicted targets, score 80 to 90 (1):
COL5A1

microRNA: gga-miR-12229-5p
